Organism: Gallus gallus
Source: miEAA, GO Annotations indirect mature

microRNAs (9):
- gga-miR-181a-5p
- gga-miR-221-3p
- gga-miR-456-3p
- gga-miR-199-5p
- gga-miR-130a-3p
- gga-miR-23b-5p
- gga-miR-1a-3p
- gga-let-7i
- gga-miR-15b-5p

microRNA set: DNA-binding transcription factor activity, RNA polymerase II-specific (GO:0000981)
